Organism: Homo sapiens
Source: Probes & Drugs

Targets (4):
- POLB (DNA polymerase beta): biochemical pActivity 4.45
- KDM4E (lysine demethylase 4E): biochemical pActivity 4.45
- NPC1 (NPC intracellular cholesterol transporter 1): biochemical pActivity 6.15
- RAB9A (RAB9A, member RAS oncogene family): biochemical pActivity 6.4

Compound: PD228084
